Set: adamts1
Species: Homo sapiens
Database: Harmonizome dataset GeneRIF Biological Term Annotations
Description: ADAM metallopeptidase with thrombospondin type 1 motif, 1. This gene encodes a member of the ADAMTS (a disintegrin and metalloproteinase with thrombospondin motif) protein family. Members of the family share several distinct protein modules, including a propeptide region, a metalloproteinase domain, a disintegrin-like domain, and a thrombospondin type 1 (TS) motif. Individual members of this family differ in the number of C-terminal TS motifs, and some have unique C-terminal domains. The protein encoded by this gene contains two disintegrin loops and three C-terminal TS motifs and has anti-angiogenic activity. The expression of this gene may be associated with various inflammatory processes as well as development of cancer cachexia. This gene is likely to be necessary for normal growth, fertility, and organ morphology and function. [provided by RefSeq, Jul 2008] (NCBI Entrez Gene Database, 9510)
Set type: biological term
Association: gene-biological term associations from literature-supported statements describing functions of genes
Measurement: association by literature curation

Genes (20):
ACAN, ADAMTS4, CRABP1, IL1B, TGFB1, TIMP3, VEGFA, ADAMTS5, TFPI2, MMP1, VCAN, SEMA3C, ADAMTS1, THBS1, ADAMTS15, NR3C1, SDC4, ADAMTS16, ADAM12, ADAMTS9
